Organism: Homo sapiens
Source: DGIdb

Targets (19):
- E2F1 (E2F transcription factor 1): NCI
- DNMT1 (DNA methyltransferase 1): NCI
- TOP2A (DNA topoisomerase II alpha): NCI
- ABCC1 (ATP binding cassette subfamily C member 1 (ABCC1 blood group)): NCI
- UGCG (UDP-glucose ceramide glucosyltransferase): NCI
- CKM (creatine kinase, M-type): NCI
- ABCB1 (ATP binding cassette subfamily B member 1): NCI
- CHEK1 (checkpoint kinase 1): NCI
- FASN (fatty acid synthase): NCI
- CYP7B1 (cytochrome P450 family 7 subfamily B member 1): NCI
- GSTP1 (glutathione S-transferase pi 1): NCI
- SRI (sorcin): NCI
- UGT1A5 (UDP glucuronosyltransferase family 1 member A5): NCI
- XIAP (X-linked inhibitor of apoptosis): NCI
- LPL (lipoprotein lipase): NCI
- GGT1 (gamma-glutamyltransferase 1): NCI
- PLA2G1B (phospholipase A2 group IB): NCI
- TGFB1 (transforming growth factor beta 1): NCI
- AGT (angiotensinogen): NCI

Compound: ADRIAMYCIN
